Gene list: positive regulation of tyrosine phosphorylation of stat5 protein
Species: Homo sapiens
Database: Harmonizome dataset GO Biological Process Annotations
Description: Any process that activates or increases the frequency, rate or extent of the introduction of a phosphate group to a tyrosine residue of a Stat5 protein. (Gene Ontology, GO_0042523)
Link: http://amigo.geneontology.org/amigo/term/GO:0042523
Set type: biological process
Association: gene-biological process associations from curated gene annotations
Measurement: association by literature curation

Genes (16):
- CSF2 (colony stimulating factor 2)
- EPO (erythropoietin)
- ERBB4 (erb-b2 receptor tyrosine kinase 4)
- GH1 (growth hormone 1)
- GHR (growth hormone receptor)
- IGF1 (insulin like growth factor 1)
- IL12B (interleukin 12B)
- IL2 (interleukin 2)
- IL23A (interleukin 23 subunit alpha)
- IL23R (interleukin 23 receptor)
- IL3 (interleukin 3)
- IL31RA (interleukin 31 receptor A)
- IL4 (interleukin 4)
- JAK2 (Janus kinase 2)
- KIT (KIT proto-oncogene, receptor tyrosine kinase)
- LCK (LCK proto-oncogene, Src family tyrosine kinase)
